L-glutamate dehydrogenase (NADP+) activity
Mus musculus, Gene Ontology annotations

Catalysis of the reaction: L-glutamate + NADP+ + H2O = 2-oxoglutarate + NH4+ + NADPH + H+.

Identifier: GO:0004354
Parent terms: is a L-glutamate dehydrogenase [NAD(P)+] activity
Aspect: molecular function
Evidence codes: IEA electronic annotation; ISO sequence orthology; ISS sequence or structural similarity

Genes annotated directly (1):
- Glud1 (glutamate dehydrogenase 1): enables, ISS; IEA; ISO
